Organism: Homo sapiens
Source: Rat Genome Database disease ontology annotations
Evidence codes: EXP inferred from experiment; IAGP association of genotype and phenotype

Genes annotated directly (1):
- ATP2A1 (ATPase sarcoplasmic/endoplasmic reticulum Ca2+ transporting 1): EXP from CTD; IAGP from ClinVar; IAGP from OMIM; 8 more

Disease: Brody myopathy
A neuromuscular disease is characterized by difficulty relaxing muscles and muscle stiffness following exercise or other strenuous activity and is located in skeletal muscles.
Identifier: DOID:0050692
Synonyms: autosomal recessive Brody myopathy; Brody disease
Parent terms: is a atrophic muscular disease
